Gene set: Disorders of galactose metabolism
Species: Homo sapiens
Database: Harmonizome dataset WikiPathways Pathways 2024
Link: https://www.wikipathways.org/pathways/WP5173.html
Set type: pathway
Association: protein-pathway associations from curated pathways
Measurement: association by literature curation

Genes (13):
- AKR1B1 (aldo-keto reductase family 1 member B)
- GALE (UDP-galactose-4-epimerase)
- GALK1 (galactokinase 1)
- GALT (galactose-1-phosphate uridylyltransferase)
- GBE1 (1,4-alpha-glucan branching enzyme 1)
- GYG1 (glycogenin 1)
- GYG2 (glycogenin 2)
- GYS1 (glycogen synthase 1)
- GYS2 (glycogen synthase 2)
- PGM1 (phosphoglucomutase 1)
- PYGL (glycogen phosphorylase L)
- SLC2A2 (solute carrier family 2 member 2)
- SLC5A1 (solute carrier family 5 member 1)
